Phenotype: resistance to phagocytosis: increased
Species: Candida albicans SC5314
Database: Candida Genome Database phenotype annotations
Description: The ability of a pathogen to evade or escape phagocytosis by host cells such as macrophages.

Genes whose perturbation gives this phenotype (27):
- APM4 (Apm4p): null, homozygous diploid, classical genetics, remains in yeast form and replicates as a parasite PMID:41178127
- CAALFM_C100810WA (N-acetylglucosaminyldiphosphodolichol N-acetylglucosaminyltransferase catalytic subunit): null, homozygous diploid, classical genetics PMID:35450285
- CAALFM_C504050WA (uncharacterized protein): null, homozygous diploid, classical genetics PMID:35450285
- CAN1 (Can1p): null, homozygous diploid, classical genetics PMID:35450285
- CHT3 (Cht3p): null, homozygous diploid, classical genetics, murine macrophage cell line J774A.1 PMID:40980016
- EFG1 (KilA-N domain-containing central transcriptional regulator EFG1): null, homozygous diploid, classical genetics, reduced endocytosis PMID:10816502
- GCD2 (translation initiation factor eIF2B subunit delta): null, homozygous diploid, classical genetics PMID:35450285
- GCD7 (translation initiation factor eIF2B subunit beta): null, homozygous diploid, classical genetics PMID:35450285
- GOA1 (Goa1p): null, homozygous diploid, classical genetics, goa1 mutant is phagocytosed poorly by mouse phagocytes PMID:23490206
- HAP43 (Hap43p): null, homozygous diploid, classical genetics PMID:35450285
- KRE1 (Kre1p): null, homozygous diploid, classical genetics PMID:35450285
- MNN4 (Mnn4p): null, homozygous diploid, classical genetics, reduced rate of uptake by macrophages PMID:20123707
- MNN45: null, homozygous diploid, classical genetics, reduced rate of uptake by macrophages PMID:20123707
- NAT2 (Nat2p): null, homozygous diploid, classical genetics PMID:35450285
- OPY1: null, homozygous diploid, classical genetics PMID:35450285
- PGA4 (1,3-beta-glucanosyltransferase): null, homozygous diploid, classical genetics PMID:35450285
- PHR2 (1,3-beta-glucanosyltransferase): null, homozygous diploid, classical genetics PMID:35450285
- PMR1 (Ca(2+)/Mn(2+)-transporting P-type ATPase): null, homozygous diploid, classical genetics, reduced rate of uptake by macrophages PMID:20123707
- RPC11 (DNA-directed RNA polymerase III core subunit): null, homozygous diploid, classical genetics PMID:35450285
- SAP9 (aspartyl protease): null, homozygous diploid, classical genetics PMID:31794816
- SFP1 (zinc-coordinating transcription factor): null, homozygous diploid, classical genetics PMID:31091716
- SMF11: null, homozygous diploid, classical genetics, in the absence of exogenous manganese PMID:41059713
- SMF12 (divalent metal ion transporter): null, homozygous diploid, classical genetics, in the absence of exogenous manganese PMID:41059713
- TPS1 (alpha,alpha-trehalose-phosphate synthase (UDP-forming) TPS1): null, homozygous diploid, classical genetics PMID:35450285; null, homozygous diploid, classical genetics, reduced adherence to macrophages is accompanied by a reduced ingestion rate PMID:17359322
- UGP1 (UTP glucose-1-phosphate uridylyltransferase): null, homozygous diploid, classical genetics PMID:35450285
- VMA5 (H(+)-transporting V1 sector ATPase subunit C): null, homozygous diploid, classical genetics PMID:35450285
- VPS4 (AAA family ATPase): null, homozygous diploid, classical genetics PMID:35450285
